# GAPO syndrome

Organism: Danio rerio
Source: Alliance of Genome Resources disease annotations
Evidence codes: IEA electronic annotation

A syndrome characterized by growth retardation, alopecia, pseudoanodontia and ocular manifestations that has material basis in homozygous or compound heterozygous mutation in the ANTXR1 gene on chromosome 2p13.3.

Associated genes (4):
- antxr1a (ANTXR cell adhesion molecule 1a): implicated via orthology, IEA based on ANTXR1 (Hsa)
- antxr1c (ANTXR cell adhesion molecule 1c): implicated via orthology, IEA based on ANTXR1 (Hsa)
- antxr1d (ANTXR cell adhesion molecule 1d): implicated via orthology, IEA based on ANTXR1 (Hsa)
- antxr1b (ANTXR cell adhesion molecule 1b): implicated via orthology, IEA based on ANTXR1 (Hsa)

Identifier: DOID:0112249
Synonyms: GAPOS; growth delay-alopecia-pseudoanodontia-optic atrophy syndrome; Growth Retardation, Alopecia, Pseudoanodontia and Optic Atrophy; Odontotrichomelic Syndrome; tetramelic deficiencies, ectodermal dysplasia, deformed ears, and other abnormalities
Parent terms: is a autosomal recessive disease; is a anodontia; is a syndrome; is a Hereditary Optic Atrophies; is a Growth Disorders; is a alopecia
